# regulation of mitochondrial membrane potential

Organism: Gallus gallus
Source: Gene Ontology annotations
Aspect: biological process
Evidence codes: IBA biological aspect of ancestor; IEA electronic annotation; ISS sequence or structural similarity

Any process that modulates the establishment or extent of the mitochondrial membrane potential, the electric potential existing across the mitochondrial membrane arising from charges in the membrane itself and from the charges present in the media on either side of the membrane.

Genes annotated directly (2):
- BCL2 (BCL2 apoptosis regulator): involved in, ISS; IEA
- TUSC2 (tumor suppressor candidate 2): involved in, IBA

Genes annotated directly: involved in, IEA (14):
BAK1, BCL2L1, BCO2, MUL1, OPRD1, PARK2, PARK7, PID1, PINK1, PPA2, PRDX3, PRELID1, SLC4A11, STOX1

Further genes annotated to more specific terms (8):
SRC, ARL6IP5, RNF122, MYOC, ALB, MLLT11, MFN1, LRRK2

Identifier: GO:0051881
Parent terms: is a regulation of membrane potential
Child terms with annotated genes: negative regulation of mitochondrial membrane potential (3); positive regulation of mitochondrial membrane potential (1); regulation of mitochondrial depolarization (5)
